Set: decreased circulating glucocorticoid level
Species: Mus musculus (genes given as human orthologs)
Database: Harmonizome dataset MPO Gene-Phenotype Associations
Description: less than normal blood concentration of the corticosteroids regulating carbohydrate metabolism and exhibiting anti-inflammatory activity (Mammalian Phenotype Ontology, MP_0003368)
Link: http://www.informatics.jax.org/searches/Phat.cgi?id=MP:0003368
Set type: phenotype
Association: gene-phenotype associations from phenotyping studies of knockout mice
Measurement: association by various assays depending on phenotype

Genes (31):
ACD, AVPR1B, CLOCK, CRH, CRHR1, CRTC2, CYP11A1, CYP11B2, FKBP5, GAL, H6PD, HMGN1, HMGN3, HSD11B1, IFITM1, IL1B, LDLR, LIPC, MC2R, NMU, NPY2R, NR3C1, NTRK2, POMC, PRLHR,
SELENOM, SLC23A2, STAR, TACR1, TBX19, TLR2
